Organism: Gallus gallus
Source: Gene Ontology annotations
Aspect: biological process
Evidence codes: IEA electronic annotation

Genes annotated directly: involved in, IEA (13):
ADAM10, ADAM9, ADIPOQ, AFF3, CASP8, GCH1, JAK2, NUB1, SLC22A5, SMPD1, TNFRSF11A, TRIM32, YTHDC2

Further genes annotated to more specific terms (58):
A0A8V0YNK0, A0A8V0YXK2, ACTN4, ADAMTS12, ADAMTS7, ANKRD1, ASAH1, BAG4, BRCA1, CACTIN, CHUK, CIB1, COMMD7, CRHBP, CWF19L1, DAB2IP, DCSTAMP, DFNA5, EDA2R, FAS, GATA3, GPER1, HAS2, HYAL1, HYAL2,
HYAL3, ILK, INPP5K, NFE2L2, NFKB1, NKX3-1, NR1D1, NSMAF, OCSTAMP, PID1, PTK2B, RELA, SFRP1, SIRT1, SMPD4, STAT1, TANK, TNFRSF13C, TNFRSF18, TNFRSF1B, TNFRSF21, TNFRSF4, TNFSF11, TRADD, TRAF1,
TRAF2, TRAF3, TRAF5, TRAF6, YBX3, ZC3H12A, ZFAND6, ZFP36L2

GO term: response to tumor necrosis factor
Any process that results in a change in state or activity of a cell or an organism (in terms of movement, secretion, enzyme production, gene expression, etc.) as a result of a tumor necrosis factor stimulus.
Identifier: GO:0034612
Synonyms: response to TNF
Parent terms: is a response to cytokine
Child terms with annotated genes: cellular response to tumor necrosis factor (60)
